microRNA set: CAAGGUG
Species: Homo sapiens
Database: miEAA, miRBase Seed family mature

microRNAs (1):
hsa-miR-4761-5p
